Mild short stature
Homo sapiens, Human Phenotype Ontology gene annotations

A mild degree of short stature, more than -2 SD but not more than -3 SD from mean corrected for age and sex.

Identifier: HP:0003502
Synonyms: short stature, mild
Parent terms: is a Proportionate short stature

Genes with this phenotype in their diseases (23):
- COL9A3 (collagen type IX alpha 3 chain): epiphyseal dysplasia, multiple, 3 (OMIM:600969)
- PDE4D (phosphodiesterase 4D): acrodysostosis 2 with or without hormone resistance (OMIM:614613, occasional)
- RTTN (rotatin): microcephalic primordial dwarfism due to RTTN deficiency (OMIM:614833)
- ZMYM3 (zinc finger MYM-type containing 3): intellectual developmental disorder, X-linked 112 (OMIM:301111, 1/1)
- COL1A1 (collagen type I alpha 1 chain): Ehlers-Danlos syndrome, arthrochalasia type (OMIM:130060)
- AGO1 (argonaute RISC component 1): neurodevelopmental disorder with language delay and behavioral abnormalities, with or without seizures (OMIM:620292, 1/1)
- CAMK2G (calcium/calmodulin dependent protein kinase II gamma): intellectual developmental disorder 59 (OMIM:618522)
- FGD1 (FYVE, RhoGEF and PH domain containing 1): Aarskog-Scott syndrome, X-linked (OMIM:305400)
- CYP19A1 (cytochrome P450 family 19 subfamily A member 1): Aromatase excess syndrome (ORPHA:178345, occasional)
- COL9A2 (collagen type IX alpha 2 chain): epiphyseal dysplasia, multiple, 2 (OMIM:600204)
- COMP (cartilage oligomeric matrix protein): multiple epiphyseal dysplasia type 1 (OMIM:132400, 1/1)
- EVC (EvC ciliary complex subunit 1): acrofacial dysostosis, Weyers type (OMIM:193530); Acrofacial dysostosis, Weyers type (ORPHA:952, very frequent)
- IDS (iduronate 2-sulfatase): mucopolysaccharidosis type 2 (OMIM:309900)
- DOCK3 (dedicator of cytokinesis 3): neurodevelopmental disorder with impaired intellectual development, hypotonia, and ataxia (OMIM:618292)
- CANT1 (calcium activated nucleotidase 1): multiple epiphyseal dysplasia 7 (OMIM:617719, 2/2)
- PCGF2 (polycomb group ring finger 2): turnpenny-fry syndrome (OMIM:618371, 1/2)
- COL10A1 (collagen type X alpha 1 chain): Schmid metaphyseal chondrodysplasia (OMIM:156500)
- CTNNB1 (catenin beta 1): Acrofacial dysostosis, Weyers type (ORPHA:952, very frequent)
- MATN3 (matrilin 3): Multiple epiphyseal dysplasia type 5 (ORPHA:93311, frequent)
- EVC2 (EvC ciliary complex subunit 2): acrofacial dysostosis, Weyers type (OMIM:193530); Acrofacial dysostosis, Weyers type (ORPHA:952, very frequent)
- CHST11 (carbohydrate sulfotransferase 11): osteochondrodysplasia, brachydactyly, and overlapping malformed digits (OMIM:618167, 10/10)
- LBR (lamin B receptor): Pelger-Huet anomaly (OMIM:169400, 2/11); regressive spondylometaphyseal dysplasia (OMIM:618019, 1/1)
- SMARCA2 (SWI/SNF related BAF chromatin remodeling complex subunit ATPase 2): intellectual disability-sparse hair-brachydactyly syndrome (OMIM:601358, 1/3)
